Organism: Saccharomyces cerevisiae
Source: YeastEnrichr library Pfam Domains 2019
Set type: genes whose proteins contain a domain or belong to a family

Genes (9):
ADA2 BAS1 DOT6 RAP1 RSC8 SNT1 SWI3 TBF1 TOD6

Gene list: Myb DNA-binding
